regulation of acute inflammatory response
Homo sapiens, Gene Ontology annotations

Any process that modulates the frequency, rate, or extent of an acute inflammatory response.

Identifier: GO:0002673
Parent terms: is a regulation of inflammatory response
Regulates: regulates acute inflammatory response
Child terms with annotated genes: Factor XII activation (3); negative regulation of acute inflammatory response (10); positive regulation of acute inflammatory response (24); regulation of acute inflammatory response to antigenic stimulus (12); regulation of acute inflammatory response to non-antigenic stimulus (2); regulation of fever generation (8)
Aspect: biological process
Evidence codes: IDA direct assay; IEA electronic annotation; ISS sequence or structural similarity

Genes annotated directly (5):
- DNASE1 (deoxyribonuclease 1): involved in, IEA; ISS PMID:29191910
- DNASE1L3 (deoxyribonuclease 1L3): involved in, IEA; ISS PMID:29191910
- FFAR2 (free fatty acid receptor 2): involved in, ISS; IEA
- LRP1 (LDL receptor related protein 1): involved in, IDA PMID:31326693
- PRNP (prion protein (Kanno blood group)): involved in, IEA

Further genes annotated to more specific terms (39):
IL6 PARK7 APCS HPSE ADORA1 HLA-E MIR92A1 SELENOS MIR302E C2CD4A IL1B PTGS2 CREB3L3 TNFRSF11A PTGER3 PLA2G2D BTK OSM EDNRB NLRP3 OSMR NPY5R TAC1 GSTP1 TNF
PTGES ADAM8 C2CD4B CCR7 IL6ST F12 TNFSF11 FCGR2B NPY ZP3 FFAR3 INS KLKB1 FUT7
